Set: trandolapril
Species: Homo sapiens
Database: Harmonizome dataset CTD Gene-Chemical Interactions
Link: http://ctdbase.org/detail.go?type=chem&acc=C052035
Set type: chemical
Association: gene-chemical associations by manual literature curation
Measurement: association by literature curation

Genes (10):
ACHE, ADRB1, AGT, CAT, FN1, NCF1, REN, SLC15A1, SLC15A2, SOD2
